cellular response to osmotic stress
Rattus norvegicus, Gene Ontology annotations

Any process that results in a change in state or activity of a cell (in terms of movement, secretion, enzyme production, gene expression, etc.) as a result of a stimulus indicating an increase or decrease in the concentration of solutes outside the organism or cell.

Identifier: GO:0071470
Synonyms: cellular osmotic response; cellular osmotic stress response
Parent terms: is a response to osmotic stress; is a cellular response to chemical stress; is a cellular response to abiotic stimulus
Child terms with annotated genes: osmosensory signaling pathway (6); intrinsic apoptotic signaling pathway in response to osmotic stress (2); cellular response to non-ionic osmotic stress (1); cellular response to salt stress (29); cellular hyperosmotic response (37); cellular hypotonic response (9)
Aspect: biological process
Evidence codes: IDA direct assay; IEA electronic annotation; IMP mutant phenotype; ISO sequence orthology; ISS sequence or structural similarity

Genes annotated directly (9):
- Map2k7 (mitogen activated protein kinase kinase 7): involved in, IDA PMID:10051439
- Trpv4 (transient receptor potential cation channel, subfamily V, member 4): involved in, ISS; IEA; ISO
- Lrrc8e (leucine rich repeat containing 8 VRAC subunit E): involved in, ISS; IEA; ISO
- Lrrc8d (leucine rich repeat containing 8 VRAC subunit D): involved in, IMP PMID:28833202; ISS; ISO
- Slc2a4 (solute carrier family 2 member 4): acts upstream of or within, ISO
- Relb (RELB proto-oncogene, NF-kB subunit): involved in, IDA PMID:16716309
- Vps13a (vacuolar protein sorting 13 homolog A): acts upstream of or within, ISO
- Lrrc8c (leucine rich repeat containing 8 VRAC subunit C): involved in, IMP PMID:28833202
- Dysf (dysferlin): acts upstream of or within, ISO

Genes annotated directly: involved in, ISO (4):
Ang, Ddx3x, Nlk, Serpinb6a

Shown not to apply (1):
- Zfand1 (zinc finger AN1-type containing 1): involved in, ISO

Further genes annotated to more specific terms (53):
- Abcb1a (ATP binding cassette subfamily B member 1A)
- Akr1b1 (aldo-keto reductase family 1 member B1)
- Akt1 (AKT serine/threonine kinase 1)
- Aqp1 (aquaporin 1)
- Aqp5 (aquaporin 5)
- Arhgef2 (Rho/Rac guanine nucleotide exchange factor 2)
- Atp1a1 (ATPase Na+/K+ transporting subunit alpha 1)
- Capn3 (calpain 3)
- Casp3 (caspase 3)
- Clcn2 (chloride voltage-gated channel 2)
- Epo (erythropoietin)
- Errfi1 (ERBB receptor feedback inhibitor 1)
- Fbp1 (fructose-bisphosphatase 1)
- Fxyd2 (FXYD domain-containing ion transport regulator 2)
- Mapk10 (mitogen activated protein kinase 10)
- Mapk9 (mitogen-activated protein kinase 9)
- Mir100 (microRNA 100)
- Mir137 (microRNA 137)
- Mir204 (microRNA 204)
- Mir29b-3 (microRNA mir-29b-3)
- Mir29b1 (microRNA 29b-1)
- Mir29b2 (microRNA 29b-2)
- Mir30b (microRNA 30b)
- Mir451a (microRNA 451a)
- Mir7b (microRNA 7b)
- Mir9-1 (microRNA 9-1)
- Mir9-2 (microRNA 9-2)
- Mir9-3 (microRNA 9-3)
- Mir99a (microRNA 99a)
- Mylk (myosin light chain kinase)
- Ninj1 (ninjurin 1)
- Oxsr1 (oxidative stress responsive kinase 1)
- Pck1 (phosphoenolpyruvate carboxykinase 1)
- Ptgs2 (prostaglandin-endoperoxide synthase 2)
- Rcsd1 (RCSD domain containing 1)
- Scn2a (sodium voltage-gated channel alpha subunit 2)
- Scn7a (sodium voltage-gated channel alpha subunit 7)
- Scnn1a (sodium channel epithelial 1 subunit alpha)
- Scnn1g (sodium channel epithelial 1 subunit gamma)
- Slc12a1 (solute carrier family 12 member 1)
- Slc12a6 (solute carrier family 12, member 6)
- Slc2a1 (solute carrier family 2 member 1)
- Slc4a11 (solute carrier family 4 member 11)
- Slc6a12 (solute carrier family 6 member 12)
- Stk39 (serine threonine kinase 39)
- Trpv3 (transient receptor potential cation channel, subfamily V, member 3)
- Tspo (translocator protein)
- Wnk1 (WNK lysine deficient protein kinase 1)
- Wnk3 (WNK lysine deficient protein kinase 3)
- Xrcc5 (X-ray repair cross complementing 5)
- Xrcc6 (X-ray repair cross complementing 6)
- Ybx3 (Y box binding protein 3)
- Zfp36l1 (zinc finger protein 36, C3H type-like 1)
